Set: III (part 2 of 2)
Species: Homo sapiens
Database: Harmonizome dataset Allen Brain Atlas Adult Human Brain Tissue Gene Expression Profiles
Set type: tissue
Association: gene-tissue associations by differential expression of gene across tissues
Measurement: gene expression by microarray

High expression, continued:
DGKD, WDR83, DACT1, ABLIM1, LOC100240734, ATXN2L, ZNF451, STAG3L4, CHRNA10, SYCE2, TUBD1, ESRP2, MEIS1, PHRF1, PDCD2, ZNF767P, MDK, ZNF780A, GSTA4, DUSP5, RNF122, RNF111, GRAMD1B, FGF5, ACBD6,
STAT2, PTCHD1, CCDC57, C9orf72, MTCL2, AKAP9, PAK5, PPP2R5B, SGMS2, CLUHP3, ZNF320, ZNF416, ASB7, MSI2, FOXO3, ARID4B, PPAN-P2RY11, SVBP, PILRB, TIAM1, CCDC120, DAB2IP, NACA, NRF1, TEX30,
MIGA2, LOC401805, TIGD5, BSPRY, USP15, SPRY2, FLYWCH1, PAX6, GCK, PNISR, VPS45, PGC, CARS2, FBXO22, NT5C1A, PALB2, EMSY, MTBP, ATXN7, TGS1, BAGE, FLCN, CRTC1, TRIM3, SFI1,
SRCAP, PLCB4, XRN1, NR6A1, SF1, DDX17, CROCCP2, TAS2R20, ADCK5, RINT1, ERAL1, MED13, LAS1L, RPL9, NCOA5, MED25, EED, ZNF282, GPHN, LY6G5B, XRCC1, ZNF618, GRAMD1A, TNFRSF11B, SRRT,
ALAS1, SPINK6, ELP1, PCM1, SNORD22, DTX2P1-UPK3BP1-PMS2P11, SUGT1P3, NPIPB4, CCDC18, BFAR, ZKSCAN7, PLAG1, EEF1G, RBFOX3, GNPDA2, PPM1D, INO80, SOCS7, EXOSC7, ZFAS1, ZNF197, LINC02078, RRAGD, CCDC142, CNNM4,
TRIM4, UHRF2, NUP88, TRIM17, RAB26, TNPO3, PCDHAC1, STK11IP, PGAM2, RPL18, TDP2, KRTAP10-1, MCM3AP, PIP5K1B, PDRG1, COQ10B, LOC100129616, ZNF786, MRPL46, POLQ, CCDC107, PLD5, ECSIT, CEP78, TELO2,
SENP7, NKTR, GNB3, OVCA2, OBSL1, H1-0, C2orf68, TRPC3, LOC283683, MNMIP1, ZNF578, ATF1, IQSEC3P3, DNAH10, KARS1, TSPAN9, PLGLB1, SUSD6, SLC6A7, TRIM7, REV1, ZBED8, KLHL20, PDIA2, ZNF398,
GRM4, TRIM47, SPDYE2B

Low expression (1619):
ATP2C2, FGD4, ALB, CDH11, CD27-AS1, SOX6, LINC00320, CXADRP3, HERC5, FIGN, EPCAM, SOWAHC, ADCY7, MPL, TEK, RASAL1, KCTD4, POU3F2, SYT6, SLIT2, CACNA2D4, MARCHF1, OR2M1P, HYCC1, CD22,
PARP3, TSR1, CPO, CES5A, TBL1Y, NOTCH1, STON2, PAMR1, MTTP, HMOX1, P2RY12, CDK6, MAOB, HDAC11, CACUL1, GALNT6, OLR1, HSP90AA1, SLITRK2, HMGCS1, OXTR, SST, BLID, MYBPC1, TMSB4Y,
EEIG1, RAB6C, FOXO1, HTATIP2, IGFN1, PDE6B, CPNE4, PDE4B, GBA1, ZFHX4, AGPAT4, FAM124A, SLC14A1, CAT, C1DP3, MEST, OLIG2, DEPDC7, SLC25A48, CXADR, CCDC13, ULK4, MND1, POU2AF1, TMEM171,
KPNA3, CEBPA, FGD3, PDE11A, SHTN1, SRP14P1, TNFSF13, ASXL3, SYDE2, SLC9A2, SDK2, PABIR3, ZNF710, MAP4K4, CX3CR1, FDFT1, C1orf94, IKBIP, APBB1IP, SIGLEC10, CMPK2, RXRA, PCDH17, LMO1, TBL1X,
CH25H, MT1A, CNTNAP2, SLCO1A2, PCYT1B, KICS2, PEAK1, DCC, LOC150519, LDOC1, TCL1B, RBP4, HSF2BP, DUSP22, SLC35A2, SQLE, OLIG1, POU2AF3, CRISPLD1, ZFP69B, DOCK4, VAV2, ISOC1, C1QL2, CRHBP,
THEMIS2, CDH8, SNX9, ADAMTS19, GSTT2, PCOLCE2, ANKRD30BP2, PLPPR3, CTTNBP2NL, SHC4, SLC71A1, CD38, TCF7L2, WDFY4, LHFPL2, CANT1, LOC399815, ANKMY2, TNC, TSHZ2, DACH2, GDPD2, DNAAF9, PAPSS1, LOC344593,
SLC25A21, TM7SF2, HYDIN, EFCAB11, MTURN, CINP, KCNH8, SPON1, C1RL, TAFA1, ALKBH6, HMGB1P1, P2RY13, BZW1, GNAQ, TMEM229A, TTN, CETP, HTR7, SLC15A2, COL25A1, XRCC4, CDH1, TENM2, ASAP1,
PDE8B, TMEM150C, PSTK, CCDC88A, CENPE, HCLS1, THBS2, RAP2A, PCDH8, LRRC27, GXYLT2, LPA, MKRN3, ROBO1, LINC01102, PDE8A, SERPINB8, E2F1, LOC145837, PLPPR1, BCAS1, ACER3, FZD5, ZMYM2, ARHGDIA,
EYA2, SELPLG, L3MBTL4, SDAD1, WBP11, PTPRF, TNNI3, LRMDA, VWA5A, TNFAIP6, IL34, HBG1, LDB3, GABRA5, NRAS, IGSF11, GALNT10, ALDH4A1, IGSF1, ST8SIA4, EYA1, PTP4A1, TTC29, SLC1A4, MBP,
ZCCHC17, OPALIN, DHCR7, TCHH, VWDE, SATL1, CHMP4B, LRRC55, LOC729722, KLRC3, PWWP2B, KLRC2, NLGN4Y, ABCC4, PEBP4, RMI2, ACY3, LPAR1, NT5E, TP53I13, KDR, SLC17A8, RAB8B, BMP8A, EGLN3,
LOC100289058, KIAA0930, CTSV, ZMAT4, LRP2, CFD, NKAIN3, CCDC68, MMD2, FRG1BP, PCDH20, DUSP7, ARNT2, FTHL17, DLEU7, CHMP1A, ENKUR, PRKCQ, CCDC39, PRKD2, CCDC169, DCLK2, TRAM2-AS1, ITM2C, BEX4,
CFAP20DC, SH2B3, DGAT2, LIMCH1, ALOX12P2, CPNE7, LARP1, MN1, SPRED1, SLC10A4, PCDH15, UCP2, KLHL12, KCNA4, PTAFR, CARTPT, PSAT1, POPDC3, HENMT1, FAM161A, ITGB8, SLC30A9, CENPO, UTP25, GRAMD1C,
JAKMIP1, PSMD13, PAX8, ENAH, ZCWPW2, ATAD2, PTPRO, AQP4, RUNX2, ZNF396, VSTM2A, CMAS, ARHGDIB, TRPS1, CCL3, PLLP, GPAM, RNASET2, PRXL2B, CFAP52, CHEK2P2, TPM3, SHC2, ELFN2, RANBP3L,
DNAH6, ANGEL1, CPNE5, SLC2A4, AMOT, TANC2, WDR7, RHOU, SLC39A11, CMAHP, LHX2, THBS4, CEBPB, TEDC1, SPTLC2, DLEC1, MATN1-AS1, MYCNOS, SUDS3, SRP19, CPM, LAPTM5, DDX3Y, BICC1, TOX,
NTSR2, CSDE1, CHRM3, BASP1, LRP5L, PLXDC2, PSRC1, PHF11, LOC100129781, DMRT2, CHEK2, ZZZ3, DSCAM, MED29, PALM2AKAP2, PPP2R5C, FTL, PPP1R3C, GJB6, KIF13B, LYRM9, ANKRD30BL, SPPL3, IRAG1, TBC1D14,
KCNH5, PPFIA2, BTG3, LINC00545, MOSPD2, PRKCQ-AS1, INSM2, LHX6, SC5D, PTPN13, PIF1, CABLES1, CLCA4, GAB1, GNG8, WDR47, RHBDL2, STK32C, GLDN, DYNLL1, C8orf48, SLC17A6, LRP11, BAIAP3, LOC339803,
WDR48, ZNF217, CIMIP5, LRRC8D, BTBD10, TMEFF1, USP14, PRKD1, GLUD2, TENM3, MAST3, ACSBG1, PARD3B, ATP2B4, LIFR, LRRIQ1, SMIM10L2B, SEMA4A, KIF6, ITGA9, SHISA7, XKR9, ERBB3, ZC3HAV1, CBX4,
CACNA1E, SYTL5, PLPPR5, LOC441454, KCNJ2, ANGPTL4, RTF2, MIR100HG, SUSD5, RAC2, AGRN, MRO, NIPA1, PDK4, TTC23L, CPD, ICOSLG, HSP90AB1, GEM, GAB2, RHPN1-AS1, CD84, DENND2A, NIPSNAP3A, RTKN,
SPTBN1, SRD5A1, MCUB, HTR4, SH3TC2, C1QL1, PPP2R2A, DIMT1, WASL, RABEP1, PRDM16, FNIP1, FUOM, HSPA9, EVI2B, MAPRE2, STX7, STYK1, TSGA10, PPP2R5A, NR0B1, IL13RA2, RP9P, GMIP, GLRA3,
TAFA4, CSF1R, ACBD5, ATP6V0A4, B3GAT2, APLP1, MEAF6, TRIM49, TAC3, OR3A2, KIF2A, DTD1, SUSD1, FKBP5, FCGR3A, ARPC5, SLC2A5, FNDC3B, KPNA1, FKBP11, TMEM123, ADSS2, METTL8, FMNL2, ENDOU,
C6orf89, DAAM2, E2F3, LIMD2, KLF5, CCDC191, SPIN4, LOC100240735, IMPA2, LINC01098, MLEC, LAMTOR1, PSMB2, FAM13C, RANGAP1, MT1E, BLTP1, LRP4, SHISA9, EDIL3, HSD17B4, SP140, SAMD5, NMU, RASL10A,
DCTN1-AS1, B3GAT1-DT, IDH2, GSTO2, FTH1, F12, CHEK1, RBM20, PRORP, UCHL1, GPR88, FYB1, FANCL, NR2F2, HSDL2, TRIM34, FGFR1OP2, SMOC1, TMEM17, KIF19, KLRC4, LRRC7, PNPLA8, PDYN, MVB12B,
FSCN1, GASK1B, CPPED1, SMARCA5, S1PR5, B3GNT2, NCALD, KIF17, OAF, SASH1, GLOD4, SMURF1, CAP1, GARIN1B, ALG1L1P, PARP4, CDC14B, LILRA1, STARD13, TFEC, CCNA1, PDCD10, VRK2, BCL2, CTSS,
BRINP2, PPP6R1, PCYOX1, GYG2, C4orf50, PLD1, DYNC1I2, TCP11L1, MIR663AHG, TSC22D1, DEF6, ZMPSTE24, HMGB3P1, ARRDC2, RHCE, VSTM1, DNAH7, KXD1, HHIP, USP5, ADGRE5, HSPA13, DUSP18, TPP1, SALL1,
PWWP3B, LIN28B, AGBL1, LINC01260, SPATA24, NFASC, LINC00652, GNB4, ABCC9, ADA, LOC729683, MAST4, SCARB2, CXCL14, CHSY3, PLCG2, DENND1C, AIRE, QTRT2, DIRAS3, ZMAT2, SOX11, VGF, ITPR2, SILC1,
SRPK2, RAB10, MT1M, ACVR1C, PCDH11Y, ARHGAP24, PPP1R36, C21orf91, GGN, PDGFC, COL9A2, ABCD1, ST3GAL5, TRIM59, MTIF2, TMEM53, ABCA1, RIN2, TULP4, PLEKHA2, CCNYL1, RAB6A, RAP2B, PYCR2, ENOX2,
SPEF1, LOC441601, ZEB2, TBC1D22A, VSTM2B, SH3RF3, AKIRIN2, IARS2, SOX8, CD86, ABHD12B, SEPTIN7, MIS18BP1, LRRTM4, RNF141, CCN5, CYTH4, AKAP19, HSP90B1, EYA4, NPL, ACSS3, LRRC75A, LASP1, TXNDC5,
ABR, SLC1A2, PRRG1, RPP40, SGK3, WWC1, HTR2A, IFT70B, SNX1, BIRC3, NECAB2, HSPA2, SGK2, LOC440181, CD68, ARHGAP25, TRPV3, GNPDA1, MT1L, MGC34800, LMO3, POMP, CTNND1, SATB2, APOC1,
SAPCD2, TOM1L2, ITCH, EFHD1, FAP, CTSO, MAL, VPS41, LOC100288929, DNAAF19, SEC14L5, ZNF883, RGS18, KLRC1, S100A1, B4GALT2, FRMD4B, MRPL19, CREG2, MT1G, EIF1AY, FBXO7, EVI2A, TMEM33, DIAPH2,
SPRR2G, RAPGEF3, NBL1, PRICKLE4, FCGR1BP, C10orf90, VAV1, GNA14, TLR4, MOCS1, CTAGE11P, USP32, CHRFAM7A, IFIT3, PRDX6, GPR149, ARRDC4, SARAF, MAGED4B, QTMAN, TMEM181, HRK, CHRM2, CTNNA2, ANKRD13C-DT,
RGS4, PAM, TRIML2, NRP2, LAYN, TNIK, QRFPR, RIOX2, SCO1, CNDP2, SIL1, EPHB2, DENND10, NDRG1, CSPG5, TTYH2, TMEM140, OVCH1, ATP8A1, HESX1, PRKG2, VWA3A, CDC14A, OAT, MTA3,
DCUN1D4, ERBIN, PCLAF, CIMAP3, WDR35, LOC100289350, SOX2-OT, GPR37, PDGFRA, SLC1A1, KCTD18, SUSD3, NLRP3, SPSB1, HMGB3P6, C7orf25, UBXN8, TXN, MMP17, ERMN, TMEM47, CCDC85B, LHX8, SNORC, CDC16,
MAPRE1, S100Z, VWA1, SLC22A3, ADH5, CFAP90, PDZD2, C3, FAM161B, GAL3ST4, HPR, CYB5B, SIGLEC8, ASCL2, CALY, STX17, TP53TG5, SLC38A3, ZNF503, TTF2, SH3BGRL2, SLC25A18, RASGRF2, FECH, TMEM119,
TSPAN31, FKBP9P1, DDN, OAS1, CABCOCO1, NPHS2, CDC42EP2, DMWD, SLC35F1, C1orf53, STAT4, PTRH2, FTH1P20, PRR23B, RALA, BEX3, NTN4, NTSR1, NICOL1, PLAAT2, NCKAP5, SLC12A6, PTPN11, RBM43, KCNK2,
PPP2R2B, ELF4, RDH10, PHLDA3, TOMM34, DNAJC13, ARSL, HYOU1, CETN2, ANKRD55, GPC5, PLAAT5, PALLD, ARC, APC, FLI1, EXOC6B, GLUD1, SYT11, STX4, IQCH, C1D, APLF, HSDL2-AS1, SLC9A9,
ADRA1D, ARPC3, PIK3AP1, OLFM4, SSC4D, HAVCR2, IDS, MRAP, MYO10, PPM1N, EGFR, JAM3, ZNRD2, MT1B, MAPK8IP1, MMP28, NELFE, LAMP2, UHMK1, EPB41L2, NLN, BMP8B, GFM2, FAM149A, TRIM38,
VXN, PKD1L2, RAB5A, NEK10, XPO6, LRRCC1, LMF1, PNLDC1, SEC16B, C1orf198, PTPRJ, SOX10, LOC441052, IGSF22, MAN1B1-DT, CFAP276, CDC42SE2, NORAD, IFI44, RORB, DPYD, TMEFF2, SECISBP2L, STX17-AS1, OC90,
FAT3, YBX2, TENM4, SLC44A5, SFTPC, SLC49A4, ZNF277, KYAT3, KLHL32, ZSWIM6, TSC22D2, CYLD, PPP1R2B, PCSK1, OSBPL3, CFAP251, EFCAB6, NRGN, WASHC3, PEX5L, PDZRN4, DHRS4-AS1, TRPM6, TMED10P1, TMEM86A,
ZSCAN5A, RAB27B, CHMP2B, SPATA4, RAB11B, NECAB1, SEMA4D, SLC8A3, FGF13, SOX5, NEK11, STARD3NL, CDK5R2, MAN2A1, MYO1E, RPRM, BLOC1S6, SNX7, EPB41L4A, SIPA1L2, APBB2, MBNL3, PDCD6IP, APOC2, TAX1BP1,
FRMPD2, SERINC5, ATMIN, RBBP5, CDH4, C4orf36, POU3F1, TMEM132B, ETFRF1, TMED6, MGAT4C, RFFL, ACTN3, PCGF5, CCK, ZFR2, ALOX5AP, TRIM48, IPO11, DDA1, TTL, ST6GALNAC5, ISG15, OXGR1, HDAC1,
TRAPPC10, NAV1, SYNJ2, TMED8, CRYBB1, VSTM4, LINC03122, CBX3, TRIM51G, CCDC127, P3H2, CDT1, FIG4, TJP1, KCNQ3, PAX8-AS1, KRT86, EPS15, ADI1, LDB2, PCDH9, NPAS3, SALL3, PIP4K2A, ATRNL1,
TMEM44, QPCT, MAFK, AMN1, MT2A, TRIP12, HIGD1A, GPATCH11, EPHB4, QKI, PTPRH, INPP5D, FYCO1, GFRA1, SORT1, GPR62, EZR, C11orf97, TMEM100, LOC442113, RPA4, KPNB1, TRIM14, DRC9, KCNS3,
ANLN, DEMA1, PRKAR2B, ACOT13, TSEN34, ATL1, PJA2, RLIMP3, SP110, GNG10, LORICRIN, RXRG, TRIM51EP, RBM34, C5orf58, NUTF2, OCA2, SESN3, LINC02716, HPSE2, EPSTI1, LYLDT1, COBL, ZDHHC9, SUB1,
MOGAT1, PDP1, NAALAD2, C1orf52, PACC1, PMP2, SYT17, GPR17, AP2B1, ANO3, INSYN2B, RASGRP3, PDE7B, TEX15, ACAT2, ABHD15, PRR18, CAMKV, ZFYVE1, CGNL1, KCNIP3, TMEM135, PPP2R2C, ZFHX3, ALK,
LOC440934, ARHGEF4, SYNM, TMOD2, CFAP221, TP53RK, AK5, CDH19, OR2AK2, BCL11A, BCAP31, ADGRG6, ERBB4, MS4A7, DUSP6, WDR31, PRRG3, TAF10, GAL3ST1, GTPBP4, RAB36, PGRMC1, CCDC88C, CHCHD5, ATOX1,
SUN3, NEK3, HBG2, SREBF1, IMPACT, RHOQ, GTF2F2, SH3KBP1, CHL1, TMEM42, SYT10, RNF181, XAF1, GNAI2, PRKCA, PPP1R42, ALDH5A1, CCDC102B, ALCAM, GOLIM4, CAST, PCDH7, RRP12, C20orf96, OLFML2B,
LINC01233, TMEM144, IRX6, CAPG, CBR1, FAM86C2P, ETV6, RGS14, BHMT2, SLC7A11, LHPP, NKX6-2, SNTA1, FXYD7, HMGB3P27, TDRD7, TACC1, PRKAR1A, ARAP2, DNAJB4, ANKRD33B, HERC6, SYT5, GGTA1P, ACSL4,
MPEG1, TWF1, NIM1K, MRPS33, PTGES3, GRM5, DNAI7, LOC389199, RIMBP2, ACLY, PFKFB2, ARHGEF6, CDC14C, CPEB2, NUDT15, CLIC4, NAT16, VPS35, PRMT2, FAM120AOS, RAB3IL1, CSRNP3, FANK1, MID1IP1, PCDH11X,
IER3, DNAJC25-GNG10, NECTIN3, WNK3, PROC, SHROOM4, LTBP4, RCAN1, LIX1, VBP1, KRTAP19-8, PRSS35, LAMA1, GUCY1B1, MKX, CANX, HSPB8, PDK3, TOLLIP, MON1A, ARL8B, PLAAT4, SCCPDH, BRMS1, ZSWIM4,
GUF1, KCNC2, LOC100418883, CHP2, SLC39A10, CYP46A1, PHGDH, OR7E24, PRR34, TP53BP2, NDST1, P2RY1, SEMA5B, SLC22A23, ENPP2, CPT1A, DOCK10, KIFC3, DIO2, PTMA, CYB5R3, REST, ACOX3, RND1, CYB5R2,
CSPG4, DNAJC6, ZFHX4-AS1, DRC8, PXDN, SAYSD1, LOXL1, SCFD2, DAW1, IQCJ, CMBL, WLS, DLGAP2, ARHGEF10, ZC3HAV1L, HDGFL1, ZCCHC24, CCR1, SEMA5A, LGALS2, VMA21, PPEF1, SERPINI1, HPGDS, CYP7B1,
CD109, EP400P1, CNIH3, TSPYL5, MALL, RPL26L1, CRYZ, HMGB3P22, ZDHHC24, PARP8, SCAMP1, VILL, ARSF, SELENBP1, ERMAP, MGC16025, ARMCX3, MIR22HG, ANAPC15, LIPA, WNT3, RTN3, MAOA, CTXN1, NSMF,
ZRANB3, TOX2, CMIP, SDC3, PRICKLE2, NDUFAF2, LZTS1, ZNF106, SDHCP2, ACTR2, INF2, MBOAT2, ARMCX2, WDR1, POU6F2, CCDC25, C2CD4C, NETO1, ZMAT3, PLAAT3, FAM171A1, TINCR, NTPCR, ANKRD18DP, DIPK1C,
HSPD1, ALDH6A1, CDH13, EFCAB5, TMED5, RHOBTB1, NMI, INSL5, TMCC3, DDX60L, GLIS3, RBMS3, SPX, WIPF1, BCAP29, SH3RF1, KCNQ1, BLOC1S1, RAB22A, ZNF469, BEX5, UBALD2, LY6H, NUDT21, AJAP1,
TNIP2, SLC39A12, TADA3, BMP2, ADGRG1, OR7E36P, TNFRSF1A, LINC-PINT, KCNE4, FOLH1, DOCK11, APCDD1, SERF1B, NPY5R, LINC01140, CDK18, LRTOMT, SMAP1, ADAM28, DMAC2L, SHC3, F3, KIRREL2, RIIAD1, SOX21,
APOD, MIR137HG, PARD3, SCOC, CSF2RA, CFAP58, AKAP13, GVINP1, MXRA5, BEND5, ACAA2, NEK6, UQCC5, BRD3OS, IGSF6, C1orf216, KIF21A, IFT80, MBD2, LRIG3, ANKRD45, CTNND2, SLC48A1, TGFB2, CC2D2B,
CHST3, B3GALT2, COL12A1, EXOC1, GCLC, DCAF4, TSR2, EGFL6, CHRNA7, BIN1, LITAF, INHBB, MRPL55, MYOZ3, MAGEL2, TOP1MT, AKIRIN1, CARS1, ARSA, IFT70A, KRT7, WNT6, MARK1, PRTFDC1, PRR13,
LCE1D, IL1RAP, TMEM232, SEMA6D, CCDC90B, TSKU, ARHGAP42, DMRTA1, CASP7, RHOA, CRYGD, RSAD2, CDV3, SMAD2, GLG1, TMEM121, INPPL1, AGMAT, FAXDC2, STUM, CEP20, VASN, PLA2G4A, CDH20, CDC50A,
CCDC160, PTRH1, ZNF404, GALR1, CRYGA, TRIM45, NCBP2, BHLHE40, TAOK1, PAPSS2, AHR, TXLNB, CTRB2, CHURC1, ALG1, POLE4, GCSH, C16orf95, ATP13A4, TRIM15, UBLCP1, WNT10B, DACT3, MORN5, RYBP,
LLPH, CYRIB, BAZ1A, CAPZB, SLC43A1, NUDT14, SCARB1, PPM1M, CCDC85A, SPIN1, TPD52L1, CYP51A1, SH3PXD2A, CPOX, BDNF-AS, IL10RA, STAT6, ASAP1-IT1, SEMA3C, EXOC5, INGX, FGF1, COL4A5, RYR3, PLEKHG3,
IFNAR1, SOX3, REEP5, UBE2H, ABLIM2, SLC25A33, TBC1D13, G3BP2, PALS1, RLBP1, ITGA2, RAB7A, HTR2C, SSTR1, CCDC152, KCTD20, GALNT2, SMARCAL1, F11R, SYNPO2, GPIHBP1, C6orf62, LINC00689, SERPINE2, BRCA1,
PFDN1, PLCB2, HTRA1, REP15, CASC2, SH2D5, FAM229B, LINC00839, NOL6, PAX1, TPPP3, RBP7, B9D1, IMPA1, PPIF, GGNBP1, CREM, LINC00319, QPRT, GRSF1, CEP41, RGP1, TATDN3, NKX6-1, LCP2,
CENPS, IL13RA1, NFE2L1, WDR43, CYB5D2, FAM167A, TUBA1B, BNIP3L, GSTZ1, IRF9, GMFG, LACC1, ADAP2, STAT1, PRTN3, RAP2C, MSANTD1, FGD5, MYBPHL, LDAH, TMSB10, MGC2889, HRH1, CABYR, GRHL2,
GARIN1A, TMTC1, HHAT, KLHL25, UBE2R2, GIMAP2, ISG20, PTCD2, CRH, FERMT2, SCARA3, PXMP4, RFTN2, STK32B, FDX2, RRM2B, CCDC150, FOXA2, ARHGAP35, SHISA3, RLIM, AGA, FAM177A1, MACC1, BARD1,
AZIN1, SH3BGRL, GAMT, GOLGA7, LANCL3, DHRS9, NHSL3, RIMBP3, OSBPL8, PREX1, FGF7, PITPNB, MSMO1, AP3M2, LIME1, CHORDC1, HHEX, BMPR2, CRYBG3
